Organism: Drosophila melanogaster
Source: FlyEnrichr library GO Biological Process 2018
Set type: genes annotated to a Gene Ontology biological process

Genes (43):
stau, hh, grk, spz, MED31, Egfr, armi, Sry-delta, loco, ksr, Tl, fs(1)N, Ras85D, Sos, cnk, pum, sty, swa, RasGAP1, lwr, didum, csw, tsl, slp1, tor,
dos, orb, mira, pll, exu, sev, hb, Hsp83, dpp, rump, psq, nanos, trk, bcd, osk, Dsor1, drk, eve

Gene list: embryonic axis specification (GO:0000578)
